# Dural Ectasia

Organism: Homo sapiens
Source: Harmonizome dataset DisGeNET Gene-Phenotype Associations
Set type: phenotype
Association: gene-phenotype associations curated from genetic association studies
Measurement: genetic association by data aggregation from genome-wide association and other genetic association studies

A widening or ballooning of the dural sac surrounding the spinal cord usually at the lumbosacral level. (Human Phenotype Ontology, HP_0100775)

Genes (16):
- ACTA2 (actin alpha 2, smooth muscle)
- ELN (elastin)
- FBN1 (fibrillin 1)
- FOXE3 (forkhead box E3)
- LOX (lysyl oxidase)
- MAT2A (methionine adenosyltransferase 2A)
- MFAP5 (microfibril associated protein 5)
- MYH11 (myosin heavy chain 11)
- MYLK (myosin light chain kinase)
- NOTCH3 (notch receptor 3)
- PRKG1 (protein kinase cGMP-dependent 1)
- SMAD3 (SMAD family member 3)
- TGFB2 (transforming growth factor beta 2)
- TGFB3 (transforming growth factor beta 3)
- TGFBR1 (transforming growth factor beta receptor 1)
- TGFBR2 (transforming growth factor beta receptor 2)

Link: https://www.disgenet.org/browser/0/1/0/C1851712
